chemical compound accumulation: decreased (trehalose)
Candida albicans SC5314, Candida Genome Database phenotype annotations

Parent terms: is a chemical compound accumulation: decreased

Genes whose perturbation gives this phenotype (1):
- TPS1 (alpha,alpha-trehalose-phosphate synthase (UDP-forming) TPS1): null, heterozygous diploid, classical genetics, phenotype is intermediate between that of wild type and the homozygous null mutant PMID:9683476
